EGR1 20690147 ChIP-Seq ERYTHROLEUKEMIA Human (part 2 of 2)
Homo sapiens, Enrichr library ChEA 2022

Study: PMID:20690147
Set type: target genes near binding peaks of a transcription factor in ChIP experiments
Resource: https://maayanlab.cloud/chea3/

Genes, continued:
BLOC1S3, COL18A1, KCNN1, FSTL3, PCDH19, DKK3, EID2, RUFY1, CYP2R1, PTGDR, CTNND2, CIMAP1A, NUDT12, ZNF747, OLFM1, FBXO31, COXFA4, PRG2, PTPN1, SSH2, ADD2, PRDM15, BMPR1B, MMP2, BCAS3,
FLOT1, AMIGO1, CHRNA6, ITGAV, TRUB2, TIE1, CTRL, ASF1B, FZD7, PGR, CALM2, SCRT1, UHRF1, CUL3, SCN5A, ACBD7, EEFSEC, VPS37C, IL4I1, DNAH1, LRRC14, KCNIP3, SLC2A10, CASP9, NLGN3,
SLC17A5, LY6E, HAS3, RAB40B, RAB23, KLHL14, NES, ZDHHC2, GFRA3, RGS11, VAT1, GM2A, TPTE, TTC16, NCR3, MAPKAPK2, DDX43, FAM117A, WDR6, VASN, SLC16A1, NOS3, ACACA, TMEM14B, SYT15,
ZNF174, FOXN1, TIGD3, ANXA7, PLCG1, PRM2, MCM6, DAZAP2, IL6R, KCNMA1, AURKAIP1, TEX2, RFTN1, SRRM2, TIFA, ZNF592, CRTAC1, EPHB2, MAPKAPK5, BICD1, WSB2, ECD, ZNF432, ICAM5, CCDC106,
RAP1GAP, PTPRT, MAP6D1, HMGA1, EFNA1, MAPK8IP3, COG1, AMPD2, GLYCTK, PTK2B, VKORC1L1, PFKP, NUMBL, GDF11, NUCLEOLIN, EPHB1, CEBPA, ANKRD29, SLC2A1, TTC3, GRM8, TRIM7, MAGEA11, CATSPER4, OTUD5,
DUSP23, DACT3, EPHA1, DDX42, NPM3, CD82, AKT1, IPO9, UBE2E1, MAD1L1, MOV10, VWCE, CTRB2, GAA, HMGCS1, TBCC, KCNG1, VPS28, LCN12, ADAMTSL3, BRSK2, RAB11FIP4, ADRA1B, ZNF408, MBTPS1,
POLR2G, CLTC, CENPN, LHFPL2, YPEL1, ZC3H12A, TPT1, ZNF800, ANP32A, AIRE, CHRNE, CTRB1, MYOC, DCD, ITPKC, PRDM8, PANX2, IL27, COL6A1, INHBB, SMAD6, IGSF21, EIF5A, PDPR, PUS3,
ARHGEF10L, FOXJ3, GTF3C2, HBP1, IL4R, JUN, EXPH5, CEBPB, IGF2BP1, HCFC1R1, CPNE5, FZD2, LCN9, ABHD6, ACO1, TTLL12, WDFY2, SYT5, PTGER3, RRM2B, ZNF691, BCAR3, GLI1, CSK, CCL17,
PTPRN2, CMTM4, PTPRF, TMEM25, ABL2, SLC25A26, RASGRP4, SEMA4B, ALG1, TBXAS1, ITGB4, PANX3, HEYL, HR, PRCC, TCF7L2, CAMK2B, GYS2, SPATA12, KIF2C, KLK13, NFIA, HOXD9, TERT, GDI1,
BDKRB1, SLCO4A1, UVRAG, LRCH1, PKP4, LEPR, PCP4, NPAS4, UBE2S, HCN4, MORF4L1, POGZ, SP1, USP32, S100A13, SLC7A4, KIF19, ALPK3, LYRM4, DOCK5, RND2, SCN4A, SYNGR1, ZDHHC11, ZNF200,
UNC13D, CHD5, CSF1, DNAH7, LSP1, DBNDD2, TNIP2, TYMS, NR6A1, SLC28A1, NOS1AP, BRPF3, NKX6-2, BEST2, CYS1, SLC36A1, WNT2B, STARD4, CRIP2, GPC1, LIX1L, SNX25, EPAS1, GRK5, SLC29A2,
HSDL2, IGFBP2, PROZ, TMEM63A, RAPGEF6, GABRD, AEBP2, TRIM63, TNS3, NRIP2, SIRT1, ZFPM2, NFKB1, SNCB, NRSN2, ROBO3, ZC3H14, KRT71, COX5A, CCND1, STMN1, KCND3, NKX2-5, ADCY5, WDR25,
PAQR5, DPM2, OSCAR, AIFM3, TGFB1, STXBP3, CNKSR2, DUXA, TDRKH, CHD1, PGS1, EXOC3, TP53INP2, SYPL1, ACE, PACS2, SEMA3F, BCL7A, ZNRF1, SLC8A2, CRLF1, SCAMP4, UGT2B4, STK24, ZMPSTE24,
PGD, GZMM, TAF4, DLX1, B4GALNT1, MYLIP, DDX50, ARTN, PIM2, TNPO1, ATP1A3, PTCHD1, PMM1, HLA-DOA, CAMKK1, MEGF8, PUS1, RHBDD2, USF2, MIER2, ETNK2, PKNOX1, GUK1, IL13, MTX2,
ANKS1B, GRB7, DYNC1LI1, LTBP4, PEX6, LEMD2, DDAH1, ADAMTS17, FDXR, AP1S1, RIC8A, TBXA2R, PCBD1, FOXP4, ADAM17, ASTN1, SLITRK3, FJX1, TMEM161A, SLC6A19, FUBP3, ST8SIA1, SAFB2, MLLT10, ZBTB9,
ANKRD13B, LUC7L2, NAB1, FNDC4, METRNL, LRRC3B, ABCA3, IER5L, LZTR1, RAB1A, PDXK, SPTBN5, EXT1, ZNF503, NHERF4, ACTR8, PPP3R1, CD9, PRKCD, XAB2, FSCN1, TRIO, NPEPL1, TERF2, GFOD1,
REXO1, FMNL1, ADCY7, RNF182, RNF38, IL3, FASTKD4, RTN4, XRCC2, FAM47A, SP3, RALB, PRKDC, PUSL1, SOX5, CNNM4, IQSEC2, KNDC1, TRIM71, CBL, KLF2, ZBTB12, FMN2, RASSF8, PPP1R12A,
ROBO4, DDI2, ZDHHC18, SYT2, LRRC15, DPP6, DOK7, CCDC3, CLDN3, CACNA1H, MAP3K4, LRFN2, ADRA2A, KCNK12, B4GALNT4, SAMD8, TIAL1, RNF24, DMXL1, ELL, SH2B3, ABCD1, PDLIM1, LBR, RS1,
TNS1, HS6ST1, PTPN6, STMN3, KIF21B, EPB41L2, QTMAN, ZNF575, NKX3-1, PNCK, ARL6IP6, STAC2, RGS17, PTGDS, NUP210, NETO1, DAP, LRGUK, NUDCD3, S100A10, PCBP3, UBE2V2, CIZ1, PDCD7, SLC26A1,
CSAD, CA5B, ZBTB2, WDFY3, IRAK3, MEGF11, DGCR8, PKP3, NODAL, SERHL2, GH2, RNF139, SELENBP1, HS6ST2, NDOR1, LRBA, ST6GALNAC4, ALDH5A1, DBF4, KCNC3, SPI1, GATA2, LGR6, IL10RA, SDS,
TMEM121, KLF16, FBXL8, FGF8, PNPLA2, SCUBE3, XPO1, RHOT2, AURKB, EHD4, SMC5, PRPF18, PLXNA2, POLD1, ZNF580, SLC25A25, NR2F1, HIP1, CIB1, PDAP1, LGMN, UCKL1, ZFP36, TMEM130, PCDH7,
ENPP6, ALDH3A2, MAK, TNK2, HOXD8, ARF3, SHARPIN, TRIM28, ARHGEF18, POU3F1, C1QL1, ATP6V0B, DENND1A, CKLF, MDFI, SKI, MRPS2, ELAVL4, SALL2, PISD, POU4F1, TEX14, BTG1, DPYSL4, SCARB2,
FBXO34, PAQR7, BTBD9, SNX6, DRAP1, ELOF1, PLEKHG1, OCEL1, DYRK3, LRP5, PTPN11, INSM1, SLC15A3, NAT14, FAM24B, ACTN3, SLC12A4, CLK3, IRF2BP1, ARK2C, VPS4A, HMGN2, ZNF189, RUNX3, ANKMY2,
TRIM41, RIF1, HOXD4, ZFP1, SPTAN1, RGS16, ABCC8, PDLIM7, MAFA, CREBL2, REPS2, DENND1C, SSBP3, MAGI2, SNX11, WNK4, UPB1, OGG1, EDIL3, LAMA1, USP36, SASS6, ATP6V1C1, BAGE3, ZNF641,
SYT7, OBP2A, TMEFF2, GNAI1, ICAM3, GCLM, CMTM3, OXER1, WFIKKN1, RNMT, HSPA14, STAU2, KCNF1, SMARCD2, ANXA3, CTXN1, RPL29, GOLGA2, TMIE, RHOD, NUMA1, SEC14L2, KCNC4, GGH, TFAP2E,
CCNG2, COL27A1, PROCR, DTNB, NDFIP2, NCOA2, STX4, GPR137B, PARP6, NOTCH2, CDON, ARPC1B, FNBP1, SLC14A2, CCDC102A, STMN4, SSR1, FZD9, SLC25A39, DSTN, CD83, METRN, PNKD, DBP, NAB2,
DOCK2, RHBDF2, SLC37A2, TMCO4, ABI2, SDC3, SLC35B1, MAPK11, KLF3, GNB1L, ZDHHC7, EPC2, DUSP14, GGPS1, SUZ12, ZC3H3, SETD1A, NDRG4, NBN, ARRB2, RPS6KA1, PPP1R1B, ZNF215, AK1, ARHGAP15,
GALNT11, THAP7, PHTF1, GPR161, SLC12A3, SMAD2, MAPKBP1, ELK3, FNDC1, LCMT1, SPAG16, GPRIN1, TRIB3, FBXL14, NR4A1, FBXW5, ELN, MNT, TSC22D4, IFT88, NPC1L1, KCNC1, ZFYVE27, DDX31, CYBA,
TMEM9B, VWC2, RCOR3, COXFA4L2, MCOLN1, TNFAIP1, TMPRSS9, SNRPN, UBE2Q2, RREB1, TMEM132B, MYH11, PODNL1, DMPK, TP73, KLHL22, SLC24A4, COBL, SNAPC2, STXBP1, DHX35, ZAP70, GPA33, NT5DC3, HMGN1,
PKMYT1, PACS1, NIN, HAND2, PPP2R5C, KCNK2, SFXN3, STK39, GPSM1, SRXN1, P2RY4, TPCN2, LIMS2, RAP1A, CD300A, LOC400499, SLC39A3, PNPLA5, SDC2, PDE4DIP, MAPK15, RTN2, PPP1R11, EPB41L1, ADARB1,
CLMN, ANKMY1, SYNJ1, ATP1A1, RDH10, MAN2B1, CHAF1A, ACVR1B, DCAKD, TNFRSF25, CSTB, RASGEF1C, ABTB2, TAP1, TBL2, RPS2, IL15RA, THOC6, UBE2O, BANF1, PAQR4, TRIM3, POLE3, EGLN2, CLEC11A,
MLYCD, DNAH9, EHD2, CDC27, SLC6A6, PSIP1, PIK3CG, PRIMA1, AHCYL1, SCOC, TBX4, FOXA1, CA5A, NPBWR2, SHH, MAS1, SFMBT1, AQP1, PPFIA1, PARP8, TFAM, LMO4, MOSPD3, EMILIN1, ARHGAP6,
ARPC5L, ZBTB43, INMT, CACNA1D, HSF4, ACTR1B, EPN3, UBE2D2, RFX4, CCNT1, MYEOV, TUB, FIBCD1, ABL1, HMG20B, DTX1, S100PBP, FBXO33, PIP, PICALM, TRIOBP, CABIN1, PRKCI, ZNFX1, COLEC11,
NUP54, SLC1A3, BOLA1, KIF5C, PABPC4, ADORA3, KREMEN2, POLI, USP44, CUZD1, IGF1R, ADRA2C, KCNJ6, TACR3, GNPNAT1, CALCOCO2, KLF12, GP2, PHF21A, BCKDK, KIAA1191, HCN3, NPR1, CREB3L3, HMOX2,
TTLL7, PACSIN3, YIPF3, TBL3, POLR2C, TSNAXIP1, PDE8B, SALL3, VDAC1, RAN, PRKAR1B, YIF1B, MYBPC3, FADS3, RRAGC, BAP1, PIM1, MDFIC, CALML3, ALDH3B2, SLC9A5, SLC6A17, COL20A1, IDE, INSRR,
CNIH2, KIRREL3, CORO6, CHST11, ISOC1, TLCD1, UAP1L1, CALU, THRAP3, TCF20, PARD3, MASP2, TNNI3, LDLR, BMP8A, TRMT1, HYI, MYO7A, EHBP1, CTBP1, SNAI1, RIMBP2, LPGAT1, RHOB, ATP6V1G2,
DENND4A, SIPA1, CRHR1, NUP133, NTSR1, GKAP1, MX1, FOXN2, ARRDC1, PDE4C, STEAP3, TOR1B, HEATR4, HOXD3, SH3KBP1, COLEC12, PPFIBP2, DLX6, CDH2, AGTRAP, NPAS1, KIAA0040, PPP2R5D, PLEKHH3, DUOX1,
SLAMF7, CLIC3, KLHDC8A, IL17RE, MTMR12, B3GALNT2, RAB2B, PPM1F, SDC1, B3GALT4, NFRKB, CCL27, POLE, KCTD21, MSH2, RHEB, CDH12, FAAH, SLC35E4, ZNF521, HERC2, TNNT2, ABCC3, CRB2, MYBBP1A,
PPA1, PHF23, ALOXE3, KCNK13, ETV6, MYBL2, WDR13, AHDC1, GRHPR, ALX3, NAP1L1, CKS1B, BMX, ASS1, PARD6B, B4GALT1, DNMT3A, NFATC1, ZNF398, PARVA, RAB8A, SIN3A, HSPA8, CDK5R1, NFYA,
TBC1D5, GTPBP2, FUZ, SEC22C, PTPRG, DNAJB14, TRPM6, NCAPH2, CD2BP2, ROR1, OR10Q1, GATA5, TSKU, CAPN12, SYNPO, ABHD2, ARRDC2, TRIM15, ACACB, ZFP41, ATP1A2, DNAAF19, KCNAB2, TGFB1I1, TTLL9,
NRG1, ERICH1, SLC24A3, PPRC1, PER2, PRSS22, LUC7L, EDC4, DNAJA1, GPLD1, UBTF, MCEE, PDGFB, BARHL2, CHST9, SLC25A34, WWP2, CFAP263, RHBDF1, PPP2R1B, FANCA, SVIL, NPTX2, DLX2, DHX34,
COL1A1, CALM1, ZNF284, ADRM1, BCAP29, BAZ2A, RAB5A, POU2F3, TMEM119, LY86, BACH1, OSBPL2, TESK2, NUB1, FYCO1, CCDC102B, NR4A2, FOXD1, INTS4, VEGFA, MTHFD2L, R3HDM2, HES4, LAMP1, LONP1,
GJA3, BCAM, TEX261, HLF, MTCH1, CLDN8, CCDC112, PCCA, NRN1, CCT4, TAOK2, RGL2, ANKRD45, TGM4, SFRP1, TAF6L, CCDC9, GPR107, GDF10, SCGB1C1, FOXF1, OPRL1, GPR153, PAWR, PDE1C,
PTCH1, FCHO1, XRCC3, SENP8, CLCN2, MAPK8IP2, HERC3, FXYD6, ZNF114, DNAJB8, EPO, JARID2, ZNRF2, DET1, NR5A2, SNUPN, ITGA9, NADK, THPO, OLFML2A, IQSEC1, TNFRSF4, MPG, CCDC124, RPL23A,
ATF3, NFIX, HOXD13, CADPS2, SLC6A18, NEB, PRDX5, SHOX2, CAV1, CPEB3, TASP1, WNK2, EEF1A2, SGPL1, FBXL18, SLC1A7, C6, FARS2, SMURF1, NHLH2, RUNX1, NOS1, FABP3, IRX5, PCDH1,
GPD2, RPS5, MSLN, DEDD2, OTUD6A, IRGC, FOXA3, NCOA3, MDGA1, MAPK1, PNRC2, SORCS2, AUH, SPG7, ING5, PDIA6, ATN1, RASGRF1, CACNA1C, UBE2L3, SNTB1, CACNA1G, KBTBD2, KCTD7, ZNF169,
SH3BP5, PTPRS, STUB1, CNTFR, SNX16, PPM1B, PDZD4, DNAI1, GADD45A, EDEM1, PANK4, MAST2, CYGB, OR51S1, POLR3B, ADAMTS16, RGSL1, HIVEP3, ZNF710, RHOV, NRBP2, PTPN5, PHF14, SLC37A4, CLSTN1,
BARHL1, MIF4GD, GNG10, LPO, MMP9, ADAMTS13, AFTPH, TUBGCP2, ADORA1, SND1, SULT2B1, IL17C, NLE1, UST, NUP93, AVPI1, RALA, ZZZ3, VAMP2, CMKLR1, HERC4, BRMS1, SMYD2, OVOL1, MGAT4C,
QTRT1, TBK1, AFF4, GRM2, THRA, SPTBN4, YIPF2, CFAP184, TAPBP, FZD10, EIF4G1, HOXB3, KCNB1, ACTN2, ARHGDIA, SEC22B, LITAF, DGKI, ARL6IP4, OTOS, REL, CHGA, RPH3AL, EIF4E2, HSP90AB1,
ZNF706, SMAD3, NAV2, CD68, PRKCG, LENG8, PTTG1IP, AXIN2, ZNF33A, IFNAR1, MED6, PCBD2, BZW2, CCM2, WFDC2, ZNF148, EMILIN3, NTAN1, TRIP13, ADAMTS8, HABP4, MYBPH, PRSS21, APH1B, DNAJC18,
BAZ1B, QRICH1, LENEP, DPF3, ZNF367, CHFR, RAB11FIP5, RPS24, WDR62, PHOSPHO1, RASA1, DNAJA2, H6PD, ZNF142, PEMT, CHRND, SAMD14, HSPB2, KCNK1, CBFB, BMPR2, IMPDH2, PRKRIP1, MYO1D, AGA,
KRT19, DNASE1L2, ZNF704, PPP3CB, NAGS, ALKBH7, EFNA5, FAM114A1, TMEM175, SCGB3A1, TPCN1, SWAP70, CPLX2, RBM6, NFIC, ARNT2, GPBP1, SLC39A6, TACC1, CLEC3B, FOXD3, CCDC27, ATF1, MOSPD2, HOOK3,
FBXO25, PTMA, PSEN2, TCF19, ZIC5, VILL, PREX1, ITPR3, ABCA7, ZNF510, ANP32E, DKKL1, MLXIP, GRTP1, STK4, MLLT1, LRFN3, MAP2K3, PARP12, ZAN, HNF4A, EML1, RNF138, RPS6KA5, MRPL51,
ALS2CL, TRIM39, PCNT, BRD2, PNLIPRP2, TTC7B, NDUFV3, ACTN4, MMP8, PNMT, ADAMTS12, SIN3B, KLHDC2, DYNLL2, AGPAT4, MRPS6, KCNQ4, AP3D1, BCORL1, SS18L2, EHD1, CLCN1, MC1R, SLC23A1, FANK1,
RCCD1, SPN, EIF1, NMNAT2, ZC3H15, HYAL2, PDE10A, SEMA4F, ZNF775, WWOX, TRIM67, TMEM60, BTG2, EXOC6, ANKRD26, ARMC5, IRX4, DHDH, SLC43A1, AEBP1, AIG1, SPG21, RTBDN, UGT2B7, KCNA7,
VANGL2, SLC27A5, SDF2L1, NKD1, RUFY2, MEF2A, TBC1D16, FZR1, TJAP1, ADRB1, ZNF358, CYP4F3, CD63, UTS2R, BIRC5, FYN, SS18L1, RNPS1, KCNQ2, GUCA2B, PADI2, FOSL2, RPRML, SLC22A12, PFDN2,
DCP1B, KCNG4, IKBKB, RBMS1, FXYD7, GGA1, EFHD1, ETV2, CSNK2B, LSG1, LRRC27, CCR10, GPX4, SLC9A8, PER3, GINS2, CHD1L, ALLC, PHACTR3, IDI1, ALAD, DGKH, SLC4A1, GRIPAP1, SETX,
HOXA13, CRISPLD2, SNAP29, IRX1, HFM1, B4GALT2, LPIN2, POFUT1, CNN1, ZNF511, EN2, SNRPA, ATP8A2, PANK2, NOG, CALD1, GABRR2, THNSL1, ANKRD35, SYN1, APOC4, ELAVL1, RTKN, APC2, ENTPD2,
TRPV6, PPP4C, GABARAPL1, HDAC5, OPTC, FBLN2, DYNC1H1, ADAR, ADHFE1, GRIN3B, SRD5A1, PTPRD, KLF8, ATP6V0A4, PADI4, CASP3, RPL15, ACAA2, FSD1, ABHD12, PLCH2, MYH7B, GLI4, ADAMTSL2, TOX,
TMEM97, BSN, ZNF683, UNC93B1, DDN, CUL4B, USP9X, GPR25, CRYM, TMPRSS13, ATP2A3, TXNRD2, MLF2, IRF7, IL7R, BCL2, CCDC92, FBXL7, SLC44A2, OAF, OPLAH, ADRA1A, PRAP1, SNX9, LRRC1,
RFX3, NCOA4, P4HB, DYNC2LI1, PCOLCE, U2AF1, DLL3, GNAI2, HYDIN, CHDH, GDF7, NRBP1, ZNF205, FZD6, TSSK2, TAF1C, GALNT12, FBXO11, SLC27A1, SCRN2, NUDT16L1, NUP160, NUDT14, DYSF, METTL1,
KLK15, BMP7, PDK2, LYNX1, TBL1X, TELO2, MYO3B, RCOR2, SNAI2, NOC4L, DBNL, FAIM2, GALNS, PRKAA2, SURF2, NPR3, CD59, HDAC10, WDR27, CAPZA2, CREB3L4, UBE2I, EMX2, CENPO, FBXL4,
STT3A, DLEC1, GNAQ, PPIA, COPZ2, RHBDL2, GLCCI1, NINJ1, AP2A1, ERGIC3, DENR, SUFU, ZNF160, WNK1, MMP17, KPNA3, MXD4, SPON2, KIAA0513, HIF3A, KLF14, GRN, B3GNT4, NUAK1, BCL7C,
PLEKHG5, MGLL, ROR2, FMNL3, MAN1A2, NEUROD2, USP20, SMURF2, SUMO3, CEP164, VAX2, ADAM23, DIO3, PPP2R2A, FAM20C, HK1, IKZF1, LRRC56, AP3S2, NCAPH, GATAD1, EFEMP2, KCNT1, TRAPPC2L, POGK,
RASL11B, HACL2, CACNA1S, ZNF768, MLLT6, SPECC1, DNAJC6, IL32, SLC32A1, HADH, PTPRU, NPTX1, KCTD15, EVC2, SOX21, ATXN1, FRMD3, SCAMP2, ARMC2, MUC17, MTHFSD, CCDC60, RIN3, CAD, CCNF,
KCNIP2, ZNF605, REEP5, LIN7B, GAS6, FBXO24, DHCR24, UBL4B, SASH1, PRDM2, TRPM2, SLC29A1, KRCC1, ITPK1, SYDE1, RAPGEF4, ZNF213, NRGN, C1QL3, ZFP36L1, TJP1, SCN2B, SHROOM2, USP5, RASAL1,
ARFGAP3, TFR2, KCNH3, ZNF585B, KRT36, ADCY9, PRMT6, MSRA, SLC16A6, TMC6, HGS, OTOF, TBC1D24, NAV1, UBL4A, TMCC3, NOTCH4, PPP2R3A, PSMC3, THOC1, YPEL2, CTHRC1, LDLRAP1, SOCS7, S100A4,
POLR2I, RNF43, CASQ2, PXN, STON2, TPSD1, KRT8, FEZ2, DPYSL5, BCOR, RLF, AP2A2, TBX5, ACTL8, IFT74, LIMS1, MOAP1, ANKRD37, EFNA2, ATP1B2, CPSF1, KCTD3, NKD2, B3GAT2, MGAT5,
S100A5, UBP1, NUMB, ZFAND2A, LAMC3, CHRAC1, DBNDD1, EZH1, DMWD, BCL2L2, SLITRK2, PPAT, TSPAN5, MAP4K4, SH3RF1, PIGV, SNAP25, FBXO6, USP28, SEC14L1, CKB, GPR27, SHE, ONECUT2, MARVELD3,
TTC7A, TIAM1, CFL1, PLEKHG3, PTP4A3, HDAC4, PNPLA8, IMPDH1, CPT1A, ENPP7, LMOD1, ITGB2, FOXC1, PIK3CD, TBL1XR1, CPZ, DBH, E2F3, IGBP1, ULK1, GFPT1, PITPNM3, RYR3, KLF9, JUNB,
ALDH2, ASB13, HRH3, MYCN, GPR6, LETM1, CBS, SLCO5A1, SPRED2, INSL3, CBFA2T3, SCD5, ADCY3, PHF1, CHRM4, ATXN2L, KCTD13, CDC37, TDRD5, ABCC10, GNB1, MTPN, DDIT3, TRAF1, RSU1,
FOXH1, PRDX1, POU3F3, ELF5, CCDC33, RAB35, NHERF2, HTR3A, FAM120A, SLC25A42, EGR3, HSP90AA1, IRX3, PTPN12, CLPX, PKIG, ZGPAT, SORL1, SYNCRIP, XKR4, RASGEF1A, PPP1R14B, DLGAP1, HSPA1L, WDR86,
SRRM1, ABCF2, HSPA4, TCEA2, STX6, TDG, SHMT2, TCF7, CCDC78, ST3GAL5, BCL10, CTSB, SLC20A2, EPHA8, EPPK1, LPP, XRCC1, ZNF514, UBE3B, CDADC1, USP3, SH3BGR, THRSP, SORCS1, SMPD3,
ADA, FGD5, SYCE1, NBPF1, KLC2, RIN1, MIER3, YWHAH, KCNQ5, INCENP, FBN3, PLAUR, LCOR, HOMER2, DOT1L, SARS2, PRPF40B, ARHGEF19, DGKE, KBTBD11, CHCHD7, ZNF624, NKIRAS2, PRMT2, SLC4A2,
ITGAM, BZW1, ARMC6, INHBC, ITGB3BP, ETV5, CYB561, CTSD, ESR1, BDNF, PODXL, OMA1, LMNB2, SMO, SLC26A2, ZCCHC9, PRRX1, KRT18, TMEM134, KIRREL2, ADCK5, MARVELD1, NR5A1, YPEL3, HMGA2,
DHODH, RFX2, PPP1R7, ZNF16, ZMYM4, TBX3, FANCC, NUDT3, PCSK6, DNAJB6, ASPSCR1, ADARB2, TMEM43, CRYGN, LSAMP, ZNF202, YIF1A, CRTC2, DIRAS1, ADK, KCNK5, SPAST, AKT1S1, IFT140, HIC1,
ITGA7, PKD1, TNFSF9, FAM20B, EVX1, RNF126, NOTUM, CCNE1, MAPK13, PHGDH, LY6G5B, RBL2, TMEM38A, NRM, STK32C, VAV3, RARG, NOTCH3, TAL1, EDC3, LGALS1, DMAP1, IL5, TIMP1, PTCD1,
ACSBG2, UPF3A, HRAS, HDAC11, NDE1, NOXA1, IDUA, CA11, AP1G1, TRAF3, HAGHL, KIF7, CALN1, RIOK3, BIN1, TNFAIP3, ANGPTL4, NRL, KLHL17, CCNI, GDPD5, KLHL15, CUBN, LHX2, CHSY1,
INPP4A, ERG, NFIB, BTN1A1, SDHA, CDK6, BTBD2, RAB43, ANKRD50, NR1H2, KCNS2, TRIB1, FCGBP, PRPH, MMEL1, PRPF3, AP3M2, PLXNC1, CBX4, AHRR, FBLIM1, SSH1, RBMXL1, SF1, CLPS,
CLASP1, MFN2, SLC22A7, ZNF207, LTBP3, DLX4, ZP4, GPR162, PIGQ, PSMB10, ZNF618, IGFBP6, PLEKHA6, B3GNT2, ACTN1, SPRY2, MTCP1, FRMPD1, GSR, PPP2CB, EGR1, PYHIN1, ACRBP, PLOD1, DKC1,
ABAT, HSP90B1, BCL9, HSPBP1, PRKAA1, RELB, INPPL1, BEST1, GRIN2D, SMYD5, SPAG7, SOX4, SENP6, ZNF444, DDX4, JAM2, CNGB1, SHROOM1, UBE2M, ZNF24, EPHA10, HHIP, FGF3, NPAS2, DNM2,
SLC35F3, GIT1, HEXIM1, FKBPL, RPS6KA4, LCN6, PDK3, GPC5, SERTAD2, ILF3, KAZALD1, EMID1, NRG3, NFAT5, FSTL1, GTF2H4, PHOX2A, SDF4, KCNK7, SYMPK, SSB, PRR16, MCC, PRAME, SPAG6,
APRT, AKNA, ABCA2, SCYL3, KHDRBS1, MKI67, LIN7C, TBX15, TNFRSF13B, SQLE, SLC18A3, STX3, ZFP36L2, AR, RPA3, SCARF2, PCDH15, DHRS3, ANKFY1, CYP11B2, PGLYRP4, TRIM58, TTLL10, DAAM2, BRD4,
MORN1, ZDHHC8, SLC17A8, TMEM91, LAP3, JPH3, SPRED1, CXCR4, TXN, CLCN7, MAFG, TBC1D2B, NCDN, CBX2, GPR157, GRIK5, RPL3, TMED4, DERL3, PPP3CA, PTCRA, ARHGEF1, SLC25A18, NFATC3, DLD,
MIB1, MSI2, SLC16A3, FOSL1, SPMIP8, MYL9, LDLRAD3, AQP5, HIBADH, GANAB, BTRC, FBXL20, TMEM102, ASB18, CCDC6, ENTPD4, INPP1, ZDHHC19, CDH15, ERN1, APCDD1, ALG2, ZNF318, ARHGEF16, PSKH1,
FDX1, USH1G, ZCCHC14, DEGS2, ARFGAP1, RD3, FZD4, LSR, JAG2, TERF2IP, SLC25A5, AMHR2, SERPINH1, PHLDB1, ABCB1, DNM1, FBLN1, EDN2, GNL2, GRIN1, TSN, PDCD6, KLF13, DDX5, PDE6B,
KLK14, TRIM36, GFI1B, ARHGAP27, SCN4B, KSR2, RSBN1L, FOXQ1, LHFPL4, MPP3, PACRG, ACOXL, TBX2, LCN2, PRPSAP1, TSPAN33, TNNI1, GFAP, MGAT4A, IKZF4, SERGEF, ZNF250, ZDHHC14, KLF6, CHIT1,
GPT2, PCM1, RAB11FIP3, FOXB2, COL7A1, MGAT3, NT5C2, ZDHHC1, FAT2, SIT1, CBX8, MTNR1A, DEF6, JPH4, CEP57, CHD9, ZFHX4, ARHGEF12, CCDC12, FAM78B, IGF2BP3, GRK7, PRDX2, GSTM5, THOC7,
CAMKK2, SPATC1, SNAI3, RAP2C, RBX1, SLC11A1, MDN1, TP53RK, FASTK, EP400, HBZ, GMFG, EAF1, TTC22, LHB, KPTN, ZNF423, SPPL2B, SLC30A10, MATK, FOXRED1, BNIP2, ZNF783, ME1, STK3,
PORCN, ITSN1, SCLY, GRIK4, KIFC3, JAK1, NRCAM, GSTM4, PTGES2, HOMER3, PLEKHA4, FRMD1, GALNT2, RENBP, FKBP8, BARX2, ADAMTS3, DAPK3, PIP5K1C, AFF3, THSD4, NDUFV2, RRAD, ANKRD6, KLHL21,
SBNO2, MYO1F, TDRD6, SPHK1, ZNF672, MYD88, CFD, FGFR4, CTDSP2, POM121, FOXD2, DUSP9, GUCA1A, CLCA4, UNC45B, MYO9B, DDX23, PSKH2, NCOR2, TIPE3, MCAM, PRKCSH, TMEM132E, TAC4, BBC3,
CLCF1, BIRC6, CDH4, DOC2A, ABCD3, KCNK9, AP2B1, PRSS36, MCM7, NADSYN1, KCNK3, NISCH, CTTNBP2NL, SERPIND1, ITPR1, ANPEP, RGS12, EFHD2, HMGCR, CORO1B, SMTN, KISS1R, APH1A, CCDC69, RNH1,
GADD45G, AGBL4, GNMT, CREB3L1, SCCPDH, EIF5, GABRB2, TMCC2, PRPSAP2, NAPA, TBKBP1, YY1, XPO5, DHX37, ARRB1, IRF8, SCRN1, MTSS1, VTI1A, FAIM, B3GAT1, ADNP, MAML3, TGFBR3, POR,
RUNX2, RBM25, SMARCD3, RBKS, ARF5, PRODH, SDK2, ANKRD13D, PPIG, IL17D, PLEKHA7, ADCY2, PSD, DIDO1, GGN, CDYL, SNTB2, ASL, SNTG2, CACNA2D4, TRAM2, NRTN, APP, ATP11B, WASF2,
NT5E, THTPA, TRRAP, ICOSLG, ARC, SCRIB, CATSPER1, TAGLN2, NEDD4L, SETD3, DPF1, GIMAP8, FHL3, RAD54L, L3MBTL3, ABCF1, MGAT4B, DNAH5, SLC7A9, CASD1, CPNE9, MEIS2, KCTD12, RBM28, MECR,
TCF4, FOXK1, RABEP1, ADRA1D, STX17, HCST, NHEJ1, KLF10, GALNT14, KCTD1, OGFR, CASP2, CAMK1D, ATP4A, SUSD4, TMEM41B, RPL38, TRAP1, FERD3L, KIFC1, GRINA, SNRPA1, SLC35A1, FBXO21, ELK1,
MTDH, TOP1MT, GALR3, BNIP3L, RAB26, RILP, ADCK2, ITGA5, BOK, DOCK9, SOX8, F8, RXRB, MEF2C, SPAG9, RHBG, SGTB, SIX5, RFX1, DPEP1, GRIK3, SPRY4, C1QL4, THBS1, PDGFRB,
MFGE8, NFATC2, PRR7, TDRD9, FBXW11, SH2D1B, CBLN4, MAP6, GMEB1, DENND3, DNAH17, SULF2, CRTC1, TESC, CHMP4B, PACSIN1, PLCD1, DUSP15, PEX7, RIMS1, DDX59, NSDHL, SNN, RASL10B, IQCE,
RANBP9, ARSB, SELP, XPO6, JRK, MS4A13
